Apoptosis suppressors, FerrDb: gene and evidence
Organism: Homo sapiens

MYO18A: GOBP: negative regulation of apoptotic process [MYO18A inhibits Apoptosis; go]
DNMT1: GOBP: negative regulation of apoptotic process [DNMT1 inhibits Apoptosis; go]
FFAR4: GOBP: negative regulation of apoptotic process [FFAR4 inhibits Apoptosis; go]
ITPRIP: GOBP: negative regulation of apoptotic process [ITPRIP inhibits Apoptosis; go]
KIF14: GOBP: negative regulation of apoptotic process [KIF14 inhibits Apoptosis; go]
STXBP1: GOBP: negative regulation of apoptotic process [STXBP1 inhibits Apoptosis; go]
ARL6IP1: GOBP: negative regulation of apoptotic process [ARL6IP1 inhibits Apoptosis; go]
IDO1: GOBP: negative regulation of apoptotic process [IDO1 inhibits Apoptosis; go]
PAX2: GOBP: negative regulation of apoptotic process [PAX2 inhibits Apoptosis; go]
HERPUD1: GOBP: negative regulation of apoptotic process [HERPUD1 inhibits Apoptosis; go]
ZC3HC1: GOBP: negative regulation of apoptotic process [ZC3HC1 inhibits Apoptosis; go]
EEF2K: GOBP: negative regulation of apoptotic process [EEF2K inhibits Apoptosis; go]
DKK1: GOBP: negative regulation of apoptotic process [DKK1 inhibits Apoptosis; go]
SEMA4D: GOBP: negative regulation of apoptotic process [SEMA4D inhibits Apoptosis; go]
FNIP1: GOBP: negative regulation of apoptotic process [FNIP1 inhibits Apoptosis; go]
UBE2B: GOBP: negative regulation of apoptotic process [UBE2B inhibits Apoptosis; go]
LGMN: GOBP: negative regulation of apoptotic process [LGMN inhibits Apoptosis; go]
YWHAZ: GOBP: negative regulation of apoptotic process [YWHAZ inhibits Apoptosis; go]
EYA3: GOBP: negative regulation of apoptotic process [EYA3 inhibits Apoptosis; go]
HMGB2: GOBP: negative regulation of apoptotic process [HMGB2 inhibits Apoptosis; go]
IL27RA: GOBP: negative regulation of apoptotic process [IL27RA inhibits Apoptosis; go]
TEX11: GOBP: negative regulation of apoptotic process [TEX11 inhibits Apoptosis; go]
PDPN: GOBP: negative regulation of apoptotic process [PDPN inhibits Apoptosis; go]
PA2G4: GOBP: negative regulation of apoptotic process [PA2G4 inhibits Apoptosis; go]
PAK4: GOBP: negative regulation of apoptotic process [PAK4 inhibits Apoptosis; go]
